# regulation of macrophage chemotaxis

Organism: Macaca mulatta
Source: Gene Ontology annotations
Aspect: biological process
Evidence codes: IBA biological aspect of ancestor; IEA electronic annotation

Any process that modulates the rate, frequency or extent of macrophage chemotaxis. Macrophage chemotaxis is the movement of a macrophage in response to an external stimulus.

Genes annotated directly (2):
- MTUS1 (microtubule associated scaffold protein 1): involved in, IBA
- PTK2B (protein tyrosine kinase 2 beta): involved in, IEA

Further genes annotated to more specific terms (16):
TNFSF18 C5AR1 CXCL17 CMKLR1 AKIRIN1 MAPK1 MAPK3 CCL5 MSTN STAP1 CSF1 RARRES2 MDK C5 TRPV4 C3AR1

Identifier: GO:0010758
Parent terms: is a regulation of leukocyte chemotaxis; is a regulation of macrophage migration
Regulates: regulates macrophage chemotaxis
Child terms with annotated genes: positive regulation of macrophage chemotaxis (14); negative regulation of macrophage chemotaxis (2)
